Organism: Xenopus laevis
Source: Alliance of Genome Resources disease annotations
Evidence codes: IEA electronic annotation

Associated genes (4):
- gne.L (glucosamine (UDP-N-acetyl)-2-epimerase/N-acetylmannosamine kinase L homeolog): implicated via orthology, IEA based on GNE (Hsa)
- gne.S (glucosamine (UDP-N-acetyl)-2-epimerase/N-acetylmannosamine kinase S homeolog): implicated via orthology, IEA based on GNE (Hsa)
- slc17a5.L (solute carrier family 17 member 5 L homeolog): implicated via orthology, IEA based on SLC17A5 (Hsa)
- slc17a5.S (solute carrier family 17 member 5 S homeolog): implicated via orthology, IEA based on SLC17A5 (Hsa)

Disease: sialuria
A lysosomal storage disease characterized by increased sialic acid in the urine.
Identifier: DOID:3659
Synonyms: Finnish Type Sialuria; Finnish type sialurias; NSD; Salla Disease; SD; Sialic Acid Storage Disease
Parent terms: is a Lysosomal Storage Diseases, Nervous System
